Gene list: PTGER1
Species: Homo sapiens
Database: Harmonizome dataset Pathway Commons Protein-Protein Interactions
Description: prostaglandin E receptor 1 (subtype EP1), 42kDa. The protein encoded by this gene is a member of the G protein-coupled receptor family. This protein is one of four receptors identified for prostaglandin E2 (PGE2). Through a phosphatidylinositol-calcium second messenger system, G-Q proteins mediate this receptor's activity. Knockout studies in mice suggested a role of this receptor in mediating algesia and in regulation of blood pressure. Studies in mice also suggested that this gene may mediate adrenocorticotropic hormone response to bacterial endotoxin. [provided by RefSeq, Jul 2008] (NCBI Entrez Gene Database, 5731)
Link: http://www.ncbi.nlm.nih.gov/gene/5731
Set type: interacting protein
Association: protein-protein associations from low-throughput or high-throughput protein-protein interaction data
Measurement: association by data aggregation

Genes (5):
PTGES, ADRB2, PTGFR, PTGER3, PTGDS
